hypotonia, hypoventilation, impaired intellectual development, dysautonomia, epilepsy, and eye abnormalities
Homo sapiens, GenCC gene-disease validity submissions

Identifier: MONDO:0032780

Genes (1):
- P4HTM (prolyl 4-hydroxylase, transmembrane): moderate (autosomal recessive, Ambry Genetics); strong (autosomal recessive, Labcorp Genetics (formerly Invitae)) PMID:30940925 PMID:37083980; definitive (autosomal recessive, G2P) PMID:30940925 PMID:32965080; strong (autosomal recessive, PanelApp Australia) PMID:25078763 PMID:30940925
